GO term: regulation of appetite
Species: Xenopus tropicalis
Database: Gene Ontology annotations
Description: Any process which modulates appetite, the desire or physical craving for food.
Identifier: GO:0032098
Parent terms: is a regulation of biological quality; part of response to nutrient levels
Child terms with annotated genes: negative regulation of appetite (8)
Aspect: biological process
Evidence codes: IEA electronic annotation; ISS sequence or structural similarity

Genes annotated directly (2):
- htr4 (5-hydroxytryptamine (serotonin) receptor 4, G protein-coupled): acts upstream of or within, IEA
- pter (phosphotriesterase related): acts upstream of or within, ISS

Further genes annotated to more specific terms (8):
- cartpt (CART prepropeptide)
- cartptl (CART prepropeptide like)
- gdf15 (growth differentiation factor 15)
- lep (leptin)
- LOC100492550 (cocaine- and amphetamine-regulated transcript protein)
- LOC116406645 (cocaine- and amphetamine-regulated transcript protein-like)
- LOC116406646 (cocaine- and amphetamine-regulated transcript protein-like)
- MGC145330 (uncharacterized protein MGC145330)
